Organism: Sus scrofa
Source: TISSUES (Jensen lab), knowledge channel; confidence from 1 to 5
Aspect: BrendaTissueOBO

Genes annotated directly: confidence 4, UniProtKB-RC (15):
- CYP19A1 (cytochrome P450 family 19 subfamily A member 1)
- LSM1 (LSM1 homolog, mRNA degradation associated)
- CDC25C (cell division cycle 25C)
- TGFB1 (transforming growth factor beta 1)
- ZP2 (zona pellucida glycoprotein 2)
- EPHX2 (epoxide hydrolase 2)
- GSTA1 (glutathione S-transferase alpha 1)
- GMPPA (GDP-mannose pyrophosphorylase A)
- TIMP1 (TIMP metallopeptidase inhibitor 1)
- TGFB3 (transforming growth factor beta 3)
- ZP4 (zona pellucida glycoprotein 4)
- ESR2 (estrogen receptor 2)
- FSHR (follicle stimulating hormone receptor)
- ZP3 (zona pellucida glycoprotein 3)
- ENPP6 (ectonucleotide pyrophosphatase/phosphodiesterase 6)

Further genes annotated to more specific terms (3):
- INHA (inhibin subunit alpha)
- INHBA (inhibin subunit beta A)
- INHBB (inhibin subunit beta B)

Term: ovary
One of the typically paired essential female reproductive organs that produce eggs and in vertebrates female sex hormones.
Identifier: BTO:0000975
Parent terms: is a female reproductive gland; is a internal female genital organ
Child terms with annotated genes: ovarian follicle (3)
